Organism: Homo sapiens
Source: Harmonizome dataset Pathway Commons Protein-Protein Interactions
Set type: interacting protein
Association: protein-protein associations from low-throughput or high-throughput protein-protein interaction data
Measurement: association by data aggregation

Genes (15):
- ADRB2 (adrenoceptor beta 2)
- ARRB1 (arrestin beta 1)
- ARRB2 (arrestin beta 2)
- AVPR2 (arginine vasopressin receptor 2)
- CLTC (clathrin heavy chain)
- HGS (hepatocyte growth factor-regulated tyrosine kinase substrate)
- ITCH (itchy E3 ubiquitin protein ligase)
- ITGB4 (integrin subunit beta 4)
- MAGI2 (membrane associated guanylate kinase, WW and PDZ domain containing 2)
- NEDD4 (NEDD4 E3 ubiquitin protein ligase)
- NEDD4L (NEDD4 like E3 ubiquitin protein ligase)
- PDCD6IP (programmed cell death 6 interacting protein)
- UBC (ubiquitin C)
- WWP1 (WW domain containing E3 ubiquitin protein ligase 1)
- WWP2 (WW domain containing E3 ubiquitin protein ligase 2)

Gene set: ARRDC3
arrestin domain containing 3.  (NCBI Entrez Gene Database, 57561)
Link: http://www.ncbi.nlm.nih.gov/gene/57561
